Disease: Oxidative Phosphorylation Deficiencies
Species: Homo sapiens
Database: DisGeNET, curated associations
UMLS: C0949856
Class: Disease or Syndrome

Associated genes (9):
- POLG (DNA polymerase gamma, catalytic subunit): score 0.31; CTD; 1 papers
- MPV17 (mitochondrial inner membrane protein MPV17): score 0.30; CTD; 1 papers
- NOS2 (nitric oxide synthase 2): score 0.30; CTD; 1 papers
- SCO1 (synthesis of cytochrome C oxidase 1): score 0.30; CTD; 1 papers
- SOD2 (superoxide dismutase 2): score 0.30; CTD; 1 papers
- NOL3 (nucleolar protein 3): score 0.30; CTD; 1 papers
- FOXRED1 (FAD dependent oxidoreductase domain containing 1): score 0.30; CTD; 1 papers
- NUBPL (NUBP iron-sulfur cluster assembly factor, mitochondrial): score 0.30; CTD; 1 papers
- MGME1 (mitochondrial genome maintenance exonuclease 1): score 0.30; CTD; 1 papers
